Disease: brain edema
Species: Rattus norvegicus
Database: Rat Genome Database disease ontology annotations
Description: A brain disease that is characterized by excess accumulation of fluid in the intracellular and/or extracellular spaces of the brain, has symptom nausea, has symptom vomiting, has symptom blurred vision, has symptom seizure, has symptom coma.
Identifier: DOID:4724
Synonyms: Brain Swelling; brain swellings; Cerebral Edema; Cerebral Edemas, Vasogenic; Cytotoxic Brain Edema; Cytotoxic Cerebral Edema
Parent terms: is a Edema; is a brain disease
Child terms with annotated genes: PEHO syndrome (3); Early-Onset Progressive Encephalopathy with Brain Edema and/or Leukoencephalopathy (2)
Evidence codes: IDA direct assay; IEP expression pattern; IMP mutant phenotype; ISO sequence orthology

Genes annotated directly (40):
- Scn3b (sodium voltage-gated channel beta subunit 3): ISO PMID:27487831
- Gfap (glial fibrillary acidic protein): IEP PMID:20111877
- Cdh8 (cadherin 8): ISO from ClinVar PMID:25741868
- Dmd (dystrophin): IDA PMID:22338606
- Map3k7 (mitogen activated protein kinase kinase kinase 7): ISO PMID:26347470
- Cacna1b (calcium voltage-gated channel subunit alpha1 B): ISO PMID:27487831
- Il18 (interleukin 18): treatment, IDA PMID:22338606
- C5 (complement C5): IEP PMID:11136932
- Tlr3 (toll-like receptor 3): ISO from ClinVar PMID:25741868
- Mmp9 (matrix metallopeptidase 9): IEP PMID:20541575; ISO from CTD PMID:15529013
- Tjp1 (tight junction protein 1): ISO from ClinVar PMID:25741868
- Icam1 (intercellular adhesion molecule 1): IEP PMID:20570121
- Otc (ornithine transcarbamylase): ISO from ClinVar PMID:25741868
- Vegfa (vascular endothelial growth factor A): IDA PMID:15879344; IEP PMID:21560328
- S100b (S100 calcium binding protein B): IEP PMID:19147496; ISO from CTD PMID:19027832
- Mylk (myosin light chain kinase): ISO from CTD PMID:19943851
- Sod2 (superoxide dismutase 2): ISO PMID:27487831
- Serpinf1 (serpin family F member 1): treatment, ISO PMID:17692294
- Ntn1 (netrin 1): ISO from CTD PMID:29162556
- F2r (coagulation factor II (thrombin) receptor): IEP PMID:20541575
- Aqp3 (aquaporin 3 (Gill blood group)): ISO PMID:27487831
- F2 (coagulation factor II, thrombin): IEP PMID:20541575
- Abcc8 (ATP binding cassette subfamily C member 8): IMP PMID:16550187 | treatment, IMP PMID:23633925
- Serpine2 (serpin family E member 2): IEP PMID:18442833
- Tnf (tumor necrosis factor): ISO from CTD PMID:21276434
- Plat (plasminogen activator, tissue type): IEP PMID:18718505; ISO from CTD PMID:29651748
- Myl9 (myosin light chain 9): ISO from CTD PMID:17419808
- Crh (corticotropin releasing hormone): ISO PMID:27487831
- Kcnn4 (potassium calcium-activated channel subfamily N member 4): ISO PMID:27487831
- Plau (plasminogen activator, urokinase): IEP PMID:18718505; ISO from CTD PMID:11677890
- Gys2 (glycogen synthase 2): ISO from ClinVar PMID:16199547
- Mocs2 (molybdenum cofactor synthesis 2): ISO from ClinVar PMID:10053004
- Aqp4 (aquaporin 4): IEP PMID:20111877; IEP PMID:20541575; IEP PMID:20720509; 3 more
- Aqp1 (aquaporin 1): IEP PMID:21560328; ISO PMID:27487831
- Galt (galactose-1-phosphate uridylyltransferase): ISO from ClinVar PMID:10070616
- Cxcl2 (C-X-C motif chemokine ligand 2): IEP PMID:18830379
- Nos2 (nitric oxide synthase 2): ISO from CTD PMID:19374494
- Hmox1 (heme oxygenase 1): IEP PMID:23438812
- Avpr1a (arginine vasopressin receptor 1A): IMP PMID:16671476
- Cp (ceruloplasmin): IDA PMID:16671455

Further genes annotated to more specific terms (5):
Naxe Naxd Znhit3 Igf1 Kif1a
